# PMC7596747-fonc-10-575711.nxml--NER NR1H2

Organism: Homo sapiens
Source: Enrichr library Rummagene transcription factors
Set type: gene sets mined from supplementary tables of open-access papers
Resource: https://rummagene.com/

Genes (10):
CUL5 ERCC1 ERCC2 ERCC4 ERCC5 ERCC6 POLE POLE3 XPA XPC

Study: PMC7596747
